Organism: Mus musculus
Source: miEAA, miRTarBase mature

microRNAs (13):
mmu-miR-124-3p mmu-miR-129-5p mmu-miR-1b-5p mmu-miR-24-3p mmu-miR-27b-3p mmu-miR-3065-5p mmu-miR-329-3p mmu-miR-362-3p mmu-miR-425-5p mmu-miR-489-3p mmu-miR-665-3p mmu-miR-758-3p mmu-miR-9-5p

microRNA set: Dtna
